Cell type: dendritic cell type 2 (DC2), blood pelvis
Species: Homo sapiens
Database: Human Reference Atlas ASCT+B tables
Located in: Blood
Organ: blood pelvis
References: https://doi.org/10.1016/j.immuni.2017.04.019

Gene markers (6):
- CD1C (CD1c molecule)
- FCER1A (Fc epsilon receptor Ia)
- FCGR2B (Fc gamma receptor IIb)
- HLA-DQA2 (major histocompatibility complex, class II, DQ alpha 2)
- CLEC10A (C-type lectin domain containing 10A)
- HLA-DPB1 (major histocompatibility complex, class II, DP beta 1)

Protein markers (10):
CD11c+/lo CD123- CD14- CD141- CD16- CD19- CD1c+ CD3- CD56- HLA-DR+
